Organism: Homo sapiens
Source: Harmonizome dataset GO Biological Process Annotations
Set type: biological process
Association: gene-biological process associations from curated gene annotations
Measurement: association by literature curation

Genes (21):
- MAP3K5 (mitogen-activated protein kinase kinase kinase 5)
- MAP2K6 (mitogen-activated protein kinase kinase 6)
- PANX1 (pannexin 1)
- HK2 (hexokinase 2)
- MEF2C (myocyte enhancer factor 2C)
- CAV1 (caveolin 1)
- FAIM2 (Fas apoptotic inhibitory molecule 2)
- EIF4EBP1 (eukaryotic translation initiation factor 4E binding protein 1)
- BCL2 (BCL2 apoptosis regulator)
- RNLS (renalase, FAD dependent amine oxidase)
- PANX2 (pannexin 2)
- TP53 (tumor protein p53)
- MLYCD (malonyl-CoA decarboxylase)
- KCNJ11 (potassium inwardly rectifying channel subfamily J member 11)
- PPIF (peptidylprolyl isomerase F)
- CPEB4 (cytoplasmic polyadenylation element binding protein 4)
- CAMK2A (calcium/calmodulin dependent protein kinase II alpha)
- CIB1 (calcium and integrin binding 1)
- HYOU1 (hypoxia up-regulated 1)
- PER2 (period circadian regulator 2)
- UCHL1 (ubiquitin C-terminal hydrolase L1)

Gene list: response to ischemia
Any process that results in a change in state or activity of an organism (in terms of movement, secretion, enzyme production, gene expression, etc.) as a result of a inadequate blood supply. (Gene Ontology, GO_0002931)
Link: http://amigo.geneontology.org/amigo/term/GO:0002931
